Organism: Mus musculus
Source: Alliance of Genome Resources disease annotations
Evidence codes: IEA electronic annotation

Associated genes (1):
- Fus (fused in sarcoma): implicated via orthology, IEA based on FUS (Hsa)

Disease: essential tremor 4
An essential tremor that has material basis in heterozygous mutation in FUS on chromosome 16p11.2.
Identifier: DOID:0111431
Synonyms: ETM4; hereditary essential tremor 4
Parent terms: is a autosomal dominant disease; is a essential tremor
